Organism: Mus musculus
Source: SMPDB, Enrichment Map gene sets
Note: members projected from human orthologs

Genes (15):
Bhmt Cbs Chdh Cth Dnmt1 Il4i1 Mars1 Mat2a Mat2b Msrb2 Msrb3 Mtap Mthfr Shmt1 Srm

Pathway: Cystathionine beta-Synthase Deficiency
Identifier: SMP0000177
